Gene set: hepatocyte - Liver
Species: Homo sapiens
Database: Enrichr library HuBMAP ASCTplusB augmented 2022
Set type: marker genes of a cell type
Resource: https://hubmapconsortium.github.io/ccf-asct-reporter/

Genes (102):
- KBTBD11 (kelch repeat and BTB domain containing 11)
- RFTN1 (raftlin, lipid raft linker 1)
- DMGDH (dimethylglycine dehydrogenase)
- MFSD2A (MFSD2 lysolipid transporter A, lysophospholipid)
- GLYATL1 (glycine-N-acyltransferase like 1)
- MFAP3L (microfibril associated protein 3 like)
- LRRK2 (leucine rich repeat kinase 2)
- PRG4 (proteoglycan 4)
- ABCA8 (ATP binding cassette subfamily A member 8)
- CD14 (CD14 molecule)
- C1R (complement C1r)
- GREM2 (gremlin 2, DAN family BMP antagonist)
- PLCL2 (phospholipase C like 2)
- XDH (xanthine dehydrogenase)
- PBLD (phenazine biosynthesis like protein domain containing)
- ACAD11 (acyl-CoA dehydrogenase family member 11)
- CNDP1 (carnosine dipeptidase 1)
- SLC39A8 (solute carrier family 39 member 8)
- AQP9 (aquaporin 9)
- C1S (complement C1s)
- COPZ2 (coat protein complex I subunit zeta 2)
- SLC22A1 (solute carrier family 22 member 1)
- ANO1 (anoctamin 1)
- MMAA (metabolism of cobalamin associated A)
- F8 (coagulation factor VIII)
- ADH1A (alcohol dehydrogenase 1A (class I), alpha polypeptide)
- RETREG1 (reticulophagy regulator 1)
- GSPT2 (G1 to S phase transition 2)
- EPHX2 (epoxide hydrolase 2)
- GLYAT (glycine-N-acyltransferase)
- BAAT (bile acid-CoA:amino acid N-acyltransferase)
- CTSO (cathepsin O)
- FMO3 (flavin containing dimethylaniline monoxygenase 3)
- REPS2 (RALBP1 associated Eps domain containing 2)
- CYP2A6 (cytochrome P450 family 2 subfamily A member 6)
- ABCC9 (ATP binding cassette subfamily C member 9)
- IRF6 (interferon regulatory factor 6)
- USH2A (usherin)
- TMEM47 (transmembrane protein 47)
- KMO (kynurenine 3-monooxygenase)
- PAIP2B (poly(A) binding protein interacting protein 2B)
- BCO2 (beta-carotene oxygenase 2)
- TLR3 (toll like receptor 3)
- RMDN2 (regulator of microtubule dynamics 2)
- KCND3 (potassium voltage-gated channel subfamily D member 3)
- C1orf21 (chromosome 1 open reading frame 21)
- ADRA1A (adrenoceptor alpha 1A)
- HSD11B1 (hydroxysteroid 11-beta dehydrogenase 1)
- S1PR1 (sphingosine-1-phosphate receptor 1)
- HPN (hepsin)
- SLC46A3 (solute carrier family 46 member 3)
- FHL1 (four and a half LIM domains 1)
- MAN1C1 (mannosidase alpha class 1C member 1)
- CYP4A11 (cytochrome P450 family 4 subfamily A member 11)
- FAM13A (family with sequence similarity 13 member A)
- MAP3K5 (mitogen-activated protein kinase kinase kinase 5)
- FAM149A (family with sequence similarity 149 member A)
- PDK4 (pyruvate dehydrogenase kinase 4)
- HAO1 (hydroxyacid oxidase 1)
- GFRA1 (GDNF family receptor alpha 1)
- CYP4F2 (cytochrome P450 family 4 subfamily F member 2)
- CAMK1D (calcium/calmodulin dependent protein kinase ID)
- GNAO1 (G protein subunit alpha o1)
- PAPSS2 (3'-phosphoadenosine 5'-phosphosulfate synthase 2)
- CD81 (CD81 molecule)
- DIRAS3 (DIRAS family GTPase 3)
- FMO4 (flavin containing dimethylaniline monoxygenase 4)
- RDH16 (retinol dehydrogenase 16)
- ALDH8A1 (aldehyde dehydrogenase 8 family member A1)
- TRPM8 (transient receptor potential cation channel subfamily M member 8)
- DPYS (dihydropyrimidinase)
- CYP4A22 (cytochrome P450 family 4 subfamily A member 22)
- ABCA6 (ATP binding cassette subfamily A member 6)
- NR1I3 (nuclear receptor subfamily 1 group I member 3)
- HSD17B6 (hydroxysteroid 17-beta dehydrogenase 6)
- PDE7B (phosphodiesterase 7B)
- SEPTIN4 (septin 4)
- TPD52L1 (TPD52 like 1)
- ECM2 (extracellular matrix protein 2)
- SLC22A7 (solute carrier family 22 member 7)
- PLGLA (plasminogen like A (pseudogene))
- MASP2 (MBL associated serine protease 2)
- SEC14L2 (SEC14 like lipid binding 2)
- KCNMA1 (potassium calcium-activated channel subfamily M alpha 1)
- ADH1B (alcohol dehydrogenase 1B (class I), beta polypeptide)
- MME (membrane metalloendopeptidase)
- GRAMD1C (GRAM domain containing 1C)
- PPP1R3B (protein phosphatase 1 regulatory subunit 3B)
- APOC1 (apolipoprotein C1)
- SLC16A2 (solute carrier family 16 member 2)
- BCHE (butyrylcholinesterase)
- ETFDH (electron transfer flavoprotein dehydrogenase)
- RNF180 (ring finger protein 180)
- ENPEP (glutamyl aminopeptidase)
- SYT9 (synaptotagmin 9)
- GPR180 (G protein-coupled receptor 180)
- KCNN2 (potassium calcium-activated channel subfamily N member 2)
- PID1 (phosphotyrosine interaction domain containing 1)
- RAPGEF4 (Rap guanine nucleotide exchange factor 4)
- SLC10A1 (solute carrier family 10 member 1)
- PTPRD (protein tyrosine phosphatase receptor type D)
- CYP2D6 (cytochrome P450 family 2 subfamily D member 6 (gene/pseudogene))
